Phenotype: embryonic peripheral glial cell 5
Species: Drosophila melanogaster
Database: FlyBase phenotype annotations (phenotypic class, or the anatomical structure affected)
Description: An embryonic peripheral glial cell located distally to the transition zone between the CNS and the PNS (exit area) on the intersegmental nerve near the point where ii splits from the segmental nerve (SN). It develops from the same sensory organ precursor cell located in the ventral neuroectoderm as embryonic peripheral glial cell 4 (von Hilchen et al., 2008). It gives rise to a wrapping glial cell (von Hilchen et al., 2013).
Identifier: FBbt:00110108
Parent terms: is a embryonic peripheral glial cell

Genes whose perturbation gives this phenotype (1):
- unc-5 (unc-5): unc-5<8> (embryonic stage) PMID:20223758
